Organism: Danio rerio
Source: Alliance of Genome Resources disease annotations
Evidence codes: IEA electronic annotation

Associated genes (1):
- foxg1a (forkhead box G1a): implicated via orthology, IEA based on FOXG1 (Hsa), Foxg1 (Mmu)

Disease: congenital variant of Rett syndrome
A pervasive developmental disorder characterized by microcephaly, developmental delay, severe cognitive disabilities, early-onset dyskinesia and hyperkinetic movements, stereotypies, epilepsy, and cerebral malformation that has material basis in heterozygous mutation in the FOXG1 gene on chromosome 14q13, encoding forkhead box protein G1.
Identifier: DOID:0070657
Synonyms: atypical Rett syndrome; FOXG1 DISORDER; FOXG1-RELATED CONDITION; FOXG1-RELATED DISORDERS; FOXG1 syndrome; Rett syndrome, congenital variant
Parent terms: is a autosomal dominant disease; is a pervasive developmental disorder; is a Rett syndrome
